Organism: Homo sapiens
Source: GenCC gene-disease validity submissions

Genes (1):
- PGM2L1 (phosphoglucomutase 2 like 1): strong (autosomal recessive, Labcorp Genetics (formerly Invitae)) PMID:33979636; strong (autosomal recessive, G2P) PMID:33979636; strong (autosomal recessive, PanelApp Australia) PMID:33979636

Disease: neurodevelopmental disorder with hypotonia, dysmorphic facies, and skin abnormalities
Identifier: MONDO:0859347
